# muscle structure development

Organism: Homo sapiens
Source: miEAA, miRPathDB GO Biological process mature

microRNAs (91):
hsa-let-7a-5p, hsa-miR-1-3p, hsa-miR-101-3p, hsa-miR-106a-5p, hsa-miR-124-3p, hsa-miR-125a-5p, hsa-miR-125b-5p, hsa-miR-126-3p, hsa-miR-128-1-5p, hsa-miR-128-3p, hsa-miR-130a-3p, hsa-miR-130b-3p, hsa-miR-133b, hsa-miR-138-5p, hsa-miR-140-5p, hsa-miR-141-3p, hsa-miR-143-3p, hsa-miR-144-3p, hsa-miR-145-5p, hsa-miR-146a-5p, hsa-miR-148a-3p, hsa-miR-148b-3p, hsa-miR-149-5p, hsa-miR-152-3p, hsa-miR-155-5p,
hsa-miR-17-5p, hsa-miR-181a-5p, hsa-miR-182-5p, hsa-miR-184, hsa-miR-185-5p, hsa-miR-195-5p, hsa-miR-196b-5p, hsa-miR-199a-3p, hsa-miR-199a-5p, hsa-miR-199b-5p, hsa-miR-19a-3p, hsa-miR-19b-3p, hsa-miR-200a-3p, hsa-miR-200b-3p, hsa-miR-200c-3p, hsa-miR-203a-3p, hsa-miR-204-5p, hsa-miR-205-5p, hsa-miR-206, hsa-miR-20a-5p, hsa-miR-21-5p, hsa-miR-212-3p, hsa-miR-214-3p, hsa-miR-218-5p, hsa-miR-219a-5p,
hsa-miR-22-3p, hsa-miR-26a-5p, hsa-miR-27a-3p, hsa-miR-27b-3p, hsa-miR-29a-3p, hsa-miR-29b-3p, hsa-miR-29c-3p, hsa-miR-301a-3p, hsa-miR-301b-3p, hsa-miR-30a-3p, hsa-miR-3177-3p, hsa-miR-331-3p, hsa-miR-339-3p, hsa-miR-33b-5p, hsa-miR-34a-5p, hsa-miR-3678-3p, hsa-miR-378c, hsa-miR-422a, hsa-miR-429, hsa-miR-451a, hsa-miR-452-5p, hsa-miR-4520-2-3p, hsa-miR-4638-3p, hsa-miR-4750-3p, hsa-miR-4791,
hsa-miR-486-3p, hsa-miR-494-3p, hsa-miR-497-5p, hsa-miR-519a-3p, hsa-miR-519c-3p, hsa-miR-524-5p, hsa-miR-574-3p, hsa-miR-582-5p, hsa-miR-583, hsa-miR-590-5p, hsa-miR-607, hsa-miR-6835-3p, hsa-miR-6872-5p, hsa-miR-708-5p, hsa-miR-9-3p, hsa-miR-9-5p
